Gene set: PMC2808058__F2
Species: Homo sapiens
Database: Harmonizome dataset PFOCR Pathway Figure Associations 2023
Description: The effects of the SOX4 and HOXC6 transcriptional networks on PI3K-AKT pathway activation in prostate cancer (Pathway Figure Optical Character Recognition, )
Study: PMC2808058
Link: https://pfocr.wikipathways.org/figures/PMC2808058__F2.html
Set type: pathway

Genes (9):
- CTNNB1 (catenin beta 1)
- DLL1 (delta like canonical Notch ligand 1)
- EGFR (epidermal growth factor receptor)
- FGFR2 (fibroblast growth factor receptor 2)
- FGFRL1 (fibroblast growth factor receptor like 1)
- IGF2R (insulin like growth factor 2 receptor)
- IGFBP3 (insulin like growth factor binding protein 3)
- NOTCH1 (notch receptor 1)
- SOX4 (SRY-box transcription factor 4)
